Organism: Homo sapiens
Source: Enrichr library Jensen COMPARTMENTS
Set type: proteins located in a subcellular compartment
Resource: http://compartments.jensenlab.org/

Genes (25):
KPNA1, KPNA3, GLE1, XPO1, HTT, PTPA, TRIM21, NMD3, SH2D3A, MSH4, NUP98, NUP160, SEH1L, NUP93, SEC13, TRAPPC3, SMARCC2, KPNA2, NUP133, RAE1, NES, PHGDH, NUP107, SMARCC1, ALG12

Set: Nuclear pore linkers
